# secreted

Organism: Homo sapiens
Source: Harmonizome dataset GeneRIF Biological Term Annotations
Set type: biological term
Association: gene-biological term associations from literature-supported statements describing functions of genes
Measurement: association by literature curation

Genes (549):
ACE, ACE2, ACKR5, ACP5, ACTA2, ADAM9, ADAMTS13, ADGRB3, ADIPOQ, ADM, ADM2, AFP, AGER, AGO2, AGR2, AGT, AHSG, AKT1, ALOX15B, ANG, ANGPT2, ANGPTL2, ANGPTL3, ANGPTL6, ANTXR1,
ANXA2, APBB1, APOA1, APOA5, APOB, APOBEC3F, APOBEC3G, APOC2, APOC3, APOE, APP, AR, AREG, ATOH1, BACE1, BCL6, BDNF, BIRC5, BMP15, BMP2, BMP4, BMP6, BOLA1, BOLA2, BOLA3,
BPIFA1, BPIFB1, BRAF, BSPH1, C1QTNF1, C1QTNF5, C3, C4A, C5, CA6, CALCA, CAMP, CASR, CAV1, CCDC80, CCL13, CCL17, CCL2, CCL28, CCL5, CCN1, CCN2, CCN4, CCN5, CCND1,
CCR10, CCR2, CCR4, CCR7, CD151, CD163, CD274, CD276, CD7, CD70, CD74, CDCP1, CDH1, CDH17, CEACAM6, CEL, CERS2, CFH, CFTR, CHGA, CHI3L1, CHIA, CHSY1, CKLF, CLDN2,
CLDN5, CLEC7A, CLU, CMTM5, CNTNAP2, COL18A1, COMP, CP, CPB2, CRABP1, CRB2, CREG2, CRH, CRISP3, CSF2, CST3, CST7, CTNNB1, CTSB, CTSD, CTSK, CTSL, CX3CL1, CXCL1, CXCL10,
CXCL11, CXCL12, CXCL16, CXCL3, CXCL8, CXCR3, CXCR4, DAB1, DAG1, DAND5, DCD, DCN, DDT, DEFA1, DEFB4A, DEK, DIPK2A, DIPK2B, DKK1, DRAXIN, DUOX2, E2F1, EDN1, EGF, EGFR,
EGR2, ELANE, EMC10, EN2, ENHO, EP300, EPHA7, EPO, ERBB2, ESR1, ESR2, EXTL3, F10, F2R, F2RL1, F2RL3, F3, F8, FAM163A, FAM174C, FAM20C, FAM3B, FAM3D, FAS, FASLG,
FBLN2, FBLN5, FCER1A, FCGR3B, FCGRT, FCRLA, FGB, FGF2, FGF21, FGF23, FGF7, FGFBP2, FGFR1, FGFR3, FLII, FLT1, FN1, FNDC5, FOLR1, FOS, FOXP3, FRZB, FST, FSTL1, FTH1,
GDF15, GDNF, GFER, GH1, GHRL, GIP, GOLM1, GP6, GPX7, GPX8, GSK3B, HAMP, HAPLN1, HARS1, HCRT, HDGF, HGF, HGS, HIF1A, HLA-A, HLA-G, HMGB1, HMGCS2, HPSE, HSBP1,
HSP90AA1, HSP90AA2P, HSPA4, HSPA5, HSPA7, HSPA9, HSPB1, HSPD1, HSPG2, HTRA1, IDE, IDO1, IFI30, IFNA1, IFNG, IGF1, IGF1R, IGF2BP3, IGFBP3, IGFBP5, IGFBP7, IKBKB, IL10, IL12B, IL13,
IL15, IL15RA, IL16, IL17A, IL1A, IL1B, IL1RN, IL21, IL22, IL23A, IL24, IL25, IL4, IL5, IL6, IL6ST, IL7, IL7R, INHA, INHBA, INS, INSR, ISG15, ITGA4, ITGA5,
ITGA6, ITGAV, ITGB1, ITGB3, ITGB5, ITM2B, JUN, KDR, KIT, KL, KLF2, KLK2, KLK3, KLK4, KLK6, KLRK1, KRT10, LACRT, LAMA1, LAMA5, LAMB1, LAMC2, LCN2, LDHA, LEP,
LGALS1, LGALS3, LGALS3BP, LGI1, LIF, LRP1, LRP5, LRP6, LY96, LYZ, M6PR, MAL, MANF, MAP2K1, MAP3K5, MAPK1, MAPK14, MAPT, MBP, MCL1, MDK, MET, MGAT5, MIF, MINPP1,
MIR126, MIR128-1, MIR143, MIR145, MIR155, MIR17, MIR181B1, MIR205, MIR20A, MIR24-1, MITF, MME, MMP1, MMP12, MMP13, MMP14, MMP2, MMP3, MMP9, MSLN, MUC1, MUC16, MUC17, MUC2, MUC4,
MUC5AC, MUC5B, MUC6, MX1, NAA35, NAMPT, NBL1, NCOA1, NDP, NEWENTRY, NFKB1, NLRP3, NOG, NOS3, NPC2, NPPB, NPPC, NR1H4, NRP1, NTN1, NTS, NXPH1, OCLN, OLFM4, OSM,
P2RX1, P4HB, PAEP, PAPPA, PARK7, PAX2, PCSK1, PCSK2, PCSK6, PCSK9, PDCD1, PDCD1LG2, PDGFD, PDGFRA, PDPN, PDX1, PDZD2, PEG3, PF4, PGAP3, PGLYRP1, PGRMC1, PI3, PKDCC, PKM,
PLA2G10, PLA2G2A, PLA2G3, PLA2G4A, PLA2G5, PLAT, PLAU, PLCZ1, PLOD3, PLSCR3, PLTP, PLXDC1, PON1, POSTN, PPARA, PPARG, PPIA, PRF1, PRKCSH, PRL, PRNP, PROM1, PRSS36, PRTN3, PSEN1,
PSEN2, PTEN, PTHLH, PTN, PTP4A3, PTPRC, PTX3, PXDN, QSOX1, RAP1B, RBP4, REG1A, REG3G, RELA, RET, RETN, RLN2, RNASE3, RNLS, RPS3, RTN4, RXFP1, S100A4, S100A8, S100A9,
SACK1H, SCNN1A, SCUBE1, SCUBE2, SEC24A, SECTM1, SELENOP, SELENOS, SEMA5A, SERPINA1, SERPINA5, SERPINB2, SERPINC1, SERPINE1, SERPINF1, SERPINF2, SFRP1, SFRP2, SFRP4, SFRP5, SFTPA2, SFTPC, SFTPD, SGCE, SGTA,
SHH, SLC26A3, SLC26A4, SLC5A8, SMOC1, SMPD1, SMPDL3A, SNAP23, SNCA, SNCG, SORL1, SOST, SPARC, SPP1, SPP2, SPX, SRGN, ST14, ST6GAL1, ST8SIA1, STAB1, STAT1, STAT3, STC1, STIP1,
STS, STT3B, STX2, TAC1, TCF12, TFCP2, TFF3, TGFB1, TGFB2, TGFBI, TGFBR1, TGM2, THBS1, THNSL2, TIMP1, TJP1, TLR4, TMEFF2, TMEM106B, TMPRSS5, TNC, TNF, TNFRSF11B, TNFRSF6B, TNFSF10,
TNFSF11, TNFSF13, TP53, TREM1, TRPV1, TRPV5, TSLP, TTR, TXN, UMOD, VAPB, VEGFA, VIM, VSTM2L, VWC2L, VWF, WFDC2, WNT3, WNT3A, WNT5A, WNT5B, XDH, ZEB2, ZG16B
